GO term: AMP binding
Species: Dictyostelium discoideum
Database: Gene Ontology annotations
Description: Binding to AMP, adenosine monophosphate.
Identifier: GO:0016208
Parent terms: is a adenyl ribonucleotide binding; is a anion binding; is a cation binding
Aspect: molecular function
Evidence codes: IBA biological aspect of ancestor; IDA direct assay; IEA electronic annotation; ISS sequence or structural similarity

Genes annotated directly (4):
- acsA (acetyl-CoA ligase): enables, IEA; ISS PMID:15733068
- aslA-1 (hypothetical protein): enables, ISS PMID:15733068
- mhkA (Alpha kinase family protein): enables, IDA PMID:26260792
- prkag (AMP-activated protein kinase gamma subunit): enables, IBA
